# CBX3 (chromobox 3) (part 2 of 4)

Organism: Homo sapiens
Source: TFLink, small- and large-scale evidence

Targets, continued:
SOX6, TMEM82, DDX51, HOXB3, GMNC, CHODL, ZNF865, AP1S3, MSLNL, COA7, RAET1G, WBP1L, WDR33, MRPL19, CPS1, LZTS3, TRMT10A, MARCHF3, CRBN, BST2, TBC1D12, ARPC5, BRD2, PGAP3, INAVA,
LYPD4, FGD5, SFRP5, GID8, CIAO3, CENPA, RRP12, TSC1, CAPS2, HORMAD1, BBS10, VRTN, CLP1, H2BC9, CD1A, PNRC2, ZNF684, PREPL, SGMS1, TLCD3B, TRBV20-1, GPR63, DVL2, ZCCHC10, COX16,
KPNA5, GTF2H5, DMGDH, TXNRD1, DCUN1D4, CENPL, DISP3, TNFRSF1B, WDR77, SLC17A5, MCOLN1, SACK1F, ZFAND2A, CACNB4, JMJD4, ZDHHC17, SETD1B, RB1, GALT, RUNX1T1, CALD1, ADNP, RSRC2, ZNF556, ARL6IP5,
AP5S1, TM9SF4, NAP1L1, STOML1, WDR13, IFIT3, BUD31, RSU1, CHLSN, MSH2, ENTPD8, FGF12, SRRM2, CAMTA2, PDE4A, PRPF3, GABBR1, SUGT1, CNTNAP3, RTL10, CFAP20, CENPH, CYLD, SLC25A45, FGD2,
CCDC110, SRSF9, ZDHHC24, SERTAD2, TMEM217, MRPL52, PCDHA1, USP48, H2BC1, SIKE1, KLK15, ADAM8, PAFAH1B2, MEIS1, SLC26A6, PMPCA, TRIM46, CCT6A, CSAD, DNM2, MTUS2, NFXL1, AHCYL2, PPM1D, ATG16L2,
KLRG1, SLC25A37, PREB, PFAS, RNF175, SBDS, SCRN2, TBC1D2B, ADGRG6, ANPEP, KCNJ4, ATP10A, VCF2, ZNF280B, SLC25A28, ZKSCAN2, TAF9B, PDE6D, NSUN4, PPP2R5B, CEBPZOS, FAM168A, PTRHD1, CSMD3, ORC2,
STC2, SLC39A9, RASSF8, DTNA, CIRSR, FITM2, EIF3A, DGAT1, TMEM14C, RPL13, CATSPER3, ZNF747, BCL7C, KIFBP, STAT5B, L1TD1, RPP25L, FA2H, SNX13, LRRK2, SNTB1, STUM, ABHD5, JMY, MAML2,
BBC3, ANAPC15, ZNF526, SIGIRR, CTBP1, EXOC1, NEK8, HHIPL2, PARP16, WDR87, TBX1, COA5, PSMC1, LRRC61, ADH6, PLEKHA3, CUL2, CC2D1B, NOP9, XPC, ZMYM2, GET4, TPRG1L, SERPINB9, ZC3HC1,
PRKAR2B, CCZ1B, IGLV1-51, DOCK10, EIF4B, FANCE, PRKRA, SENP2, ORC6, TMED7, SLC38A1, IL33R, RBFOX1, ATAD5, CYTL1, C19orf84, UTP23, GOSR1, DAXX, MTRFR, MTERF2, BNIP2, MAFG, GPX6, IL15RA,
C5AR2, SLC35A4, SNRPA1, CHRM2, HSPA1B, LRG1, GPD2, TMEM139, R3HDM1, AFF1, EIF1B, DENND4A, GDPD1, ZNF10, TEX2, PXN, GPR50, CST3, AGBL3, GDAP2, ZCCHC17, NEK3, CCM2, AQP2, LOC402624,
PSMF1, RMP64, DNPH1, SNX32, FUZ, ODAD3, PEX10, SORT1, TRIM24, HDGFL2, PCOLCE, BCLAF1, FAM20B, RPP14, RCOR3, SEMA3C, PTOV1, IRS2, PSMD3, RAB8B, TERB2, NFKB2, GALP, TRIM25, NCBP3,
FAM120A, TMEM134, VPS72, PCNX2, ACADSB, SEMA4A, HDIP1, NDUFAF6, ZNF141, IFIH1, BORCS7, WAC, MAP3K13, HAUS7, EXOC2, BTBD2, LIFR, SLC38A10, PITPNM2, PTCH1, SNX5, TSNARE1, HDAC7, GSKIP, PPP1R36,
OBSCN-AS1, ZNF385D, SEPTIN8, FNDC3A, LANCL2, VPS8, CAMK2G, ETV6, RAB39A, CACNA1A, PPIG, TPP1, MON1A, MID1IP1, RCAN2, UQCRQ, PUM2, UBC, COQ10A, GPRIN2, BTG1, MOSPD2, LRRC75B, C18orf21, IRF2,
MAX, RIC8B, MEF2D, G2E3, FZD2, CYP2R1, TTYH1, ASPH, ADAMTS10, SERF2, NOSIP, ZNF8, NUMA1, CRAT, THOP1, RPP38, PCID2, IMP3, DNAH2, RBMXL2, POC1A, FHAD1, ABCA2, DHRS3, SUN3,
RAB3IP, TMCO4, TOMM20L, TNS2, MCM9, SLC26A11, PPP2CB, SLC2A14, TASP1, PARVA, COG2, NBEAL1, FHL3, ZNF518A, ASL, SMC5, RNF207, GLUD1, TRAV8-7, RGCC, ZNF133, ZNF878, ZNF45, LDAH, ATP2B4,
PEX3, CLNS1A, DGAT2, BCAS3, HAS3, FBXL18, NLE1, POGLUT2, EIF4G3, HNRNPA3, TLR6, TRAPPC9, VSNL1, MTCH1, ABLIM3, PINX1, BRD10, AMDHD1, PRR29, VPS28, SOST, YIPF1, MCCD1, ARRB2, TRAPPC10,
KLF10, ZNF592, OSTC, ATP8A1, ZACN, RICTOR, NSL1, TMEM165, ERAS, ATP2A2, SERPINB1, USP9Y, POLE, CTU2, KRT18, SPTBN2, GRIFIN, CYP20A1, PARP15, L2HGDH, EP400, ACSS3, SGO2, NCAM1, CSTB,
CENPN, JUN, EXO1, SETD9, PPP1R3A, THBS4, GRM7, PDLIM7, CDKN2D, MED4, DUSP7, MLLT1, POMT2, ERMP1, OCEL1, TBC1D4, ZNF655, NCKAP5L, FASN, NUDT8, BEX4, GINS4, ST6GAL1, MARK1, AKR1B15,
NDST2, SEC22C, C3, MYBL2, DSG4, PAK4, DNMBP, SCFD2, GAGE13, PAPSS1, NRBP1, ZNF253, EVI5, SAPCD2, MBIP, PGRMC1, FMO5, CEP44, SP1, SLC7A7, FNTB, EIF3L, TRMT6, DDX50, ANXA5,
DNAJC17, OTUD7A, ZCCHC7, GPI, FST, TTBK2, TSPAN31, DCLRE1B, COL6A5, ENAM, KRT222, FAM133B, GSR, RHBDF1, SCAMP4, SLC27A5, UNC80, PHKA1, INTS4, NDUFS8, AOAH, EEF2, FABP4, PTPN11, ZMYND8,
PDCD2L, GNE, XRCC2, TICRR, YBEY, FOSL2, ACBD6, DPEP1, CROT, EMX1, PGBD5, GPRIN3, GSTA4, ACKR2, TRAPPC6B, TALDO1, ZFP91-CNTF, FEV, ZNF576, ATP23, ST3GAL4, COPS9, FPR3, CSGALNACT1, MMUT,
TNPO2, RPS19BP1, CCR10, OSMR, PTDSS1, RWDD2A, KATNB1, EPB41L5, EVA1A, ZNF443, EMILIN1, NPEPPS, SPON2, EEF1AKMT1, ZNF670-ZNF695, TUBE1, APOE, SFTA3, HNRNPH3, ARFGEF1, ZNF800, TENT2, TRADD, FAM43A, CLCN6,
QDPR, DMAC2L, C1orf167, MYT1, GSE1, PRIMPOL, SPHK1, C3orf80, DIS3L2, FOXM1, CCDC107, EIF4H, EBI3, HAUS6, KMT5C, TMEM80, CXCL2, ZFYVE16, RHBDD2, TIGD5, METTL27, CASR, WDR73, KRTAP2-1, ADAMTS17,
CNOT11, RAB5C, TMEM60, ALG3, ELAVL3, CBX6, CFAP73, BCL9, KBTBD4, OMA1, HTD2, JAG2, UNC50, FBL, NFIA, CYP19A1, OTUD4, HMGB2, ATG13, ZFPM1, ZNF43, ZNF574, MYBPC1, PSMB7, GDF11,
PRRG2, H1-2, CEP57, VPS51, TMEM231, NDUFB1, SPATA12, TOR1AIP1, POGZ, HRH2, PRMT5, UBE2E1, MFN1, ZNF423, ZFP36L2, CFDP1, ERI1, SHISAL2A, GOLPH3, IGLJ6, EEF1E1-BLOC1S5, LNPEP, HCFC1, MRLN, NQO2,
SOX1, PSMA4, NFE2L1, C12orf57, MAP4, PIGX, LRP4, SPATA2, DHRS13, COG1, KRT10-AS1, MUC1, MND1, ZNF521, BCAR1, CDKN2C, CDIPT, TSEN15, TRAP1, MAML3, TIMM17B, SLC12A8, DECR1, GLB1, PPIL2,
SMAD3, DAZL, ZNF396, NEK4, MS4A4A, SVIP, ZNF441, FADD, CISD2, AHI1, ATL3, CAPG, UBXN1, MTCH2, SNIP1, ZC3H13, GMFB, LIN54, EIF2B4, RP9, IGFBP4, CDC14B, LIPT1, SCN3B, SAR1A,
TMEM234, PAGE4, MSX2, TNFSF11, EIF3H, H2AZ1, LIN7B, NICOL1, FNBP1L, IFNB1, ATP6V0A2, PYGO2, SRSF3, UGGT1, DYNC1I2, SUPT5H, TRPV4, KCTD10, COQ7, PNPLA8, OTOS, C8orf76, NPR2, DCST1, CHCT1,
PTPMT1, ZNF230, PCDHB3, RBMXL1, ZMPSTE24, ACOT8, STX16-NPEPL1, PLXNB1, POLR2G, STMND1, WASHC5, EEIG2, FAM168B, REV3L, RBM43, CRYM, GEM, CYB5R1, TTLL9, HRH3, TGOLN2, PIWIL2, EGR1, C5orf24, KCNQ5,
CCT4, ZFAND1, TRIM9, NAGS, PTPRO, ABCB4, VPS35, TMLHE, PCDHGB5, ACTL6B, DRC12, S100A10, PGBD1, SLC35B3, RCHY1, IL12RB1, GNAT2, LYSMD4, TSFM, ACTL6A, RSRC1, PITPNM1, PKD2, SCAMP5, GIPC1,
ACP5, SPRTN, GSDMC, KLF16, CHMP5, TRIM59, SELENOK, DARS2, NR1H4, GRXCR2, FBXW9, IRAK3, CELF6, RIOK3, SEC61A2, POP5, SRCIN1, HSPB1, VARS1, DRC9, PGM2L1, PYGO1, LEMD1, API5, DEF8,
FAM241A, SH2D2A, GSPT2, PPP1R12A, LETMD1, PPP2R5A, VPS33A, GAPVD1, SYNC, NFKBIZ, CHKA, CACHD1, DOCK1, SIX5, DUSP4, GTF3C6, MARCHF9, SFR1, LMBR1L, GTF2H1, ZFYVE9, SMIM29, FRMD5, DDIT3, DENND1B,
ANAPC2, LAMC3, SLC25A38, ZDHHC6, SLC12A6, SNRPD1, C2orf68, STMP1, INTS7, TBPL1, NAGA, COX19, ZNF18, HMG20A, FKBP14, PIK3CG, PORCN, SGTB, KMT2A, SMAD4, CDON, CDK5RAP1, RASD2, TP53I11, LRRC8D,
PSG1, DTWD2, CALHM5, DFFB, EXOSC8, TMEM209, NIPSNAP1, SP140L, IFT20, CRIP1, TERF2, PPCDC, GRPEL2, NCOA6, UBE2L3, FANCG, SDR42E2, ATG101, BCL6, USP8, HOXC13, DIDO1, PIGF, IGLV3-10, CLK4,
SLC2A2, ANKLE2, ITCH, CCDC8, BICDL2, HK2, YLPM1, MTTP, NDUFA13, WDFY4, P2RY2, HAT1, UAP1L1, ITGA2, TMEM150A, CDK9, GLB1L3, TRANK1, CPA4, DENND2D, CYGB, ERFE, CCDC24, EPN2, RPL35,
FBXO45, HACD2, CTTNBP2NL, CIRBP, SLC45A3, CEP70, TYW1B, ZNF383, GPBP1L1, MED14, CST6, P4HB, ZNF580, TMTC3, OR4K17, RECQL4, NDUFB4, ROCK1, CCR2, STX8, MED16, SRRM3, NBPF1, TM2D3, C8orf44,
UBE3B, CNPY2, C4orf33, PTPN9, ARL14, ANKRD28, RALBP1, STX10, PHF7, FRMD6, PANX2, TOB2, TMA7, MEF2A, UBXN11, TRIM7, RMDN2, TNNC1, AP3B2, SLC25A14, ST6GALNAC1, PSMA6, NHLRC4, KIF13A, ZNF788P,
VPS25, GDI2, MECR, SLC25A32, TUBB4A, SIRAL1, ZNF354A, SRP14, RNF182, CNPPD1, HNRNPDL, ITPRIPL2, RTL6, CITED1, CLXN, PRLHR, PRPSAP2, LRRC8A, CTDSPL, DDX5, TEX38, RSPH3, AP2A1, KCNK13, ANKRD40,
ERGIC3, NFS1, LHX4, EGFLAM, ARL5C, ING1, RFC2, MLKL, RIMOC1, AFG2B, TMEM144, TMEM62, DCAF1, VEGFA, MFSD2B, PPP2R2C, TRAPPC6A, KHDC1, CDK11B, BAK1, AIF1, SMARCA5, RNF10, BAG6, NOP14,
MNAT1, CALML3, SDC4, SLC13A3, LONP2, C16orf46, HBB, PLLP, TOP1, MYL4, GRM8, MCAM, OPLAH, LSG1, SEC23IP, ZNF319, TARBP2, CFAP36, LDAF1, TCP11L1, RASL10B, RBBP8NL, ARMH4, HNRNPUL2-BSCL2, D2HGDH,
PCBD2, CDK2AP2, CSRNP1, WSCD1, LMBRD1, SLC29A2, GLYR1, C1QBP, DTWD1, CACNA2D4, CEP250, SP5, LCE1C, H2AC6, ZNF260, ZNF22, UBL5, C1QA, SEPTIN5, DPP10, KHDRBS1, TCEAL9, ZNF473, GGCX, PQBP1,
RRAGC, SRSF10, PLEKHM3, ZSWIM4, MRPL22, SIX4, RNH1, DSC2, ABCB9, PCMT1, MDC1, BRIP1, FAM161A, ATF7IP2, AARS2, SPIDR, TAS2R13, COX5B, TBX18, PSMA1, GPR162, PCNX3, ZNF160, KAT7, RHOT1,
WDR18, OIP5, IQCB1, PPFIA4, FNDC10, GOPC, EAF1, OR4D9, PPM1M, MAPK8, NUFIP2, SLC35A3, KLHL3, PLAC1, MTCP1, NUDT9, CNIH4, HSPA8, SPAG4, ZMYM3, LAMTOR3, SLAMF6, MTERF3, SETD4, SAAL1,
ZNF652, HIGD1A, TMEM132E, YOD1, AGPAT3, PCM1, PTGES3L, PIP5K1B, UBQLN1, CCDC116, SLC7A14, UBL7, CHMP4B, C15orf61, MYSM1, PPIB, PCDH1, IL18, SRGN, TAOK1, S100PBP, EN1, CCDC66, PIAS1, RPL23,
NME2, IL11, IFI30, MYORG, ARK2N, PRKCH, CUTA, ZNF207, RLIM, NENF, INF2, GLUD2, TLCD4-RWDD3, BECN1, ACAP3, LOC645967, CBFA2T2, CTNNBL1, HAPSTR1, DLEU7, APOBEC3B, SAP18, HIRA, OSER1, MPG,
TEX19, LY6G5C, ACTN2, APBA2, ABL2, TMEFF1, PTRH2, PRDM10, THG1L, EVL, NAA20, TFDP2, RAB5B, TASOR, CHD2, TUBD1, FAM124B, LRMDA, SLMAP, FKBP9, ARRB1, GNB4, FRMD1, TUBA4A, SH2B1,
HIBADH, POGLUT3, BET1, TTI2, SRPRB, TAOK2, TJP3, ZNF785, SLC2A3, C1orf174, SWT1, PCTP, CREB3L1, POLR1A, FLYWCH1, SRP9, MT-ND5, CCNG1, ZNF780B, CXCL8, ARPC4-TTLL3, LOXL4, FAM32A, ALDH18A1, ELMOD3,
RAPGEF5, MSH4, LCOR, KCTD2, NEDD8-MDP1, CLU, LRRC7, MATK, SERP1, PCNT, SEC13, RAD21L1, GLUL, MMP15, KLHDC1, CARMIL1, PTCH2, C2orf69, AP3S1, QRFP, HPGD, FLVCR1, MFSD8, DAD1, AFF4,
CDK18, LAMC2, LYSMD1, SLC66A2, INTS14, PIP4K2C, TMBIM4, ENKD1, CERS6, ECHDC3, FAM156A, TUBGCP5, CCDC174, VXN, RYBP, PAK2, SLC35F6, L3HYPDH, APOA2, WDR53, RAP1B, CD59, PSMD4, PAGR1, CTNNA3,
BSND, PIP4K2B, H2AZ2, FADS3, ARMC5, ADAT1, FAR2, LRIG3, SH3GL2, CWF19L2, PRSS50, PLEKHA7, TAF2, ACER2, PC, DBNL, DEFB123, ABI1, MRPS33, TMEM140, GBA1, ATP6V1E1, NLRP12, NCDN, ARHGAP24,
TEX10, NREP, CPA3, LY6G6F, VKORC1, CNDP2, C16orf95, ZYG11B, ARL15, ANGPTL6, USP2, IGFBP3, GON4L, CDADC1, PLXDC1, GAR1, BMAL1, SERPIND1, ERLIN2, MGAT1, ATXN7L2, ATP6V1F, ABHD17B, CCDC166, NOLC1,
TXNIP, CRLF2, TMEM129, EGFL8, SMNDC1, DYRK4, AGPAT5, CEP95, CSRNP2, CDC16, NEBL, SERTAD3, NPPB, DNAAF10, TMEM65, AHSG, RRP1, PNISR, SERTAD1, ADTRP, MKKS, HCN2, NADK2, HTR5A, HDDC2,
TBC1D5, SUGCT, PTP4A1, ZNF805, MGST3, INTS5, MRFAP1L1, SLC35D1, GSPT1, FBXO5, SV2C, NDUFV1, ETFB, SDCBP, SMCR8, MYO18B, TAF13, ARHGEF12, TEDC1, GADD45GIP1, MARK4, SELENOS, TSLIG3A, TMEM238, TDP2,
WNT11, DUSP28, ZNF595, SIGLECL1, OFCC1, MRPL1, PEX13, KIF20B, ATP5MC3, ASPA, SELENOT, TLE1, ABHD10, HAX1, ADGRE3, MBTD1, LENEP, NDUFB7, AOC2, CCDC200, ARRDC3, DNAL1, COCH, MPHOSPH9, IFI6,
CD34, ZNF333, ALG2, FNIP2, PLA2G1B, ZNF428, ZNF275, RCSD1, JSRP1, SLC10A5, KIF4B, NOS1AP, FCGRT, B2M, GLMN, WNT3A, DEUP1, RAD54L, LUC7L2, GLTPD2, COL17A1, GORASP2, ACTR3C, DEPDC1, RNF19A,
KIF3C, CPD, MAGEB1, SSR4, USP34, RTF1, TMEM63A, AIFM2, THBS1, KRT32, SPATS2, PEMT, SCFD1, PSMD10, BMP6, KCNG1, GHR, KIDINS220, HSPA9, EIF4EBP3, NUDT7, BMP8A, PLAGL1, ALKBH4, EPG5,
RRAGA, EIPR1, GAREM2, RGL2, GRB7, GMPPA, AQP10, SLC25A13, DCAF4, IGKV2D-40, CALB1, SEMA6B, USP14, SH3GLB2, TAF15, B4GALNT1, KDF1, MTMR4, SLC31A1, STAP2, GLRX2, F11R, MIGA1, NLN, CDKN1B,
MEAF6, DNAJC28, ZIK1, OTOR, ATP6V0A1, PLOD1, NR6A1, OTUD7B, INO80D, ATP6V1B2, ENAH, NAA38, CARM1, PAIP1, ALG14, LIPH, PRDM8, FAM187A, SCAPER, ATP6V1G1, TLR1, ATP5F1A, NUCB2, S100A4, PTTG1,
CCNB1IP1, NOL11, GFPT2, STARD3NL, MAPK10, FEZ2, SLC12A9, SCAP, EXOC3, ZNF343, SREBF1, CCDC85A, IL21R, CFAP299, CHRNB4, TRIM11, FBLL1, NFIC, HELZ, SMUG1, SHOX2, OLAH, OTUB2, NES, GFOD2,
EN2, ARHGAP20, NNMT, OPN3, MTHFD1L, ATG5, METAP1, ORMDL1, LCLAT1, STARD6, CARNMT1, THOC2, EHBP1L1, RNF215, EPO, DHX9, MPHOSPH6, IP6K2, KLHL23, SDHC, NECAB1, CELSR3, EPHX2, ANXA2R, APEX2,
PIGY, MKNK1, PHF13, NSMCE1, ZNF706, RPS6KA4, RPL39L, RTN3, RPL19, FKBP2, NIN, SYDE2, SCLY, ZNF318, LRWD1, SCAI, NMBR, KLHL17, EGF, UBR1, RPL38, UQCRC1, CAMK2N1, USP46, MTMR14,
PIEZO1, PHLDB1, CAMTA1, ATP6V0B, CDH1, CNPY4, CSNK1D, GPR146, C21orf91, NHLRC2, PGLS, RAPGEF3, ZNF607, TRIM66, AP4M1, TCF23, CSNK2A2, TMEM168, PAH, RNF111, CDKAL1, CCBE1, ARPC1A, LRRC8B, CCDC192,
SESN2, MAD2L1BP, LAMC1, TIMELESS, HAUS5, DHX57, LAD1, MZF1, GHRL, PCED1B, SLC38A9, SLC39A7, SMC1A, PTPRU, NDUFAF2, PITX1, TSPAN5, PRKCD, PXDNL, RSPO2, POLR1B, ZNF701, SLC2A13, C4orf46, APOO,
HECTD3, RETSAT, OTULIN, ADCY6, ZNF114, NUP155, ETAA1, DGLUCY, IRF2BPL, LRRD1, CCDC180, GNG5, MRAP2, PPFIBP1, CLDN23, PLOD2, PDCD6IP, SACK1A, CD46, LIN37, PAOX, TTLL6, PTBP1, DCTN6, SYNGR4,
NCBP1, MRPL10, GNA13, PTEN, THAP4, IKZF3, KRTCAP2, C2CD3, MAK16, ZNF816, ASB8, MEF2B, DHX16, IFT81, RAB11A, RAB11FIP1, SHB, DCTN4, PPP1R7, DNAJC30, CASP2, INSL6, GUCA1B, ANP32E, TWSG1,
CANT1, TYW3, PPOX, UEVLD, DERPC, IGDCC3, LRRC3C, CENPE, AAK1, SNX11, SLC16A12, PLEKHH1, HEPN1, CNBD2, MRPL17, SUPT16H, AJM1, UPK2, ZNF44, FEM1C, ATG14, UQCC4, MTARC1, SLC71A1, CETN3,
PCBP3, ADGB, NLGN2, DAB2IP, ZFYVE26, NAV2, PIGV, WDR27, ZHX1-C8orf76, YAF2, GATA5, KDM5B, ROBO2, PITRM1, ZNF572, UQCC2, WDR5B, DDB1, GPSM2, TMC6, SNX4, DCDC2, ADARB2, EPRS1, PIGP,
SRA1, DNAAF1, FANCC, SAMD12, ARAP2, ADAT3, WDR59, POLG2, TMEM98, SUN1, ERG, MITD1, CMTR2, C2CD5, ZNF665, NMUR1, CSGALNACT2, RNPC3, NIPSNAP2, GABARAPL1, PDHB, RNF24, SMAD1, PAN2, EFNA3,
B3GAT3, CEACAM5, IGF2BP1, ZHX3, FAM117B, CUL4B, SAXO5, ZFAND4, MICOS10, XKR6, ADRM1, MTNR1A, ITGB7, HSPD1, GRAMD1C, POLR2L, CIAO1, CASP10, IFT88, RAD52, RANBP3, OGFOD2, SLC2A4, CEP170, PABPC1,
DBF4, NBEA, DKKL1, GNB5, GSTO2, METRNL, FAM162A, CBFB, MRPL11, WDR47, SNX30, FXN, SPCS3, OSBPL3, CCNY, OAF, AP3M1, PWWP2B, TGIF2, RCAN3, NDUFA9, HAUS8, ELN, PTPN23, PTPN2,
TRIM41, MED23, GCLC, HOXB4, C3orf18, SDK1, BMP2K, MPC2, NIP7, PHYHIPL, NAP1L4, STX1B, UBTF, RC3H1, FKBP15, SMARCC1, FYRD1, CFAP206, NRXN3, TIMM29, TMEM184C, HPCA, HPRT1, LY75, PSAP,
SLX9, BAZ1A, NARS2, GCHFR, CTXN2, TCAP, ACYP2, NRF1, TOPBP1, ZNF461, LNP1, SLC22A12, ZSCAN25, PIP4P2, NXPH3, CHCHD4, AURKA, MCRS1, BOLA1, ZNF821, SLC9C2, USP39, CALML5, ZCCHC12, RSPRY1,
CCDC163, KLK2, AOX1, DPYS, OR2AP1, AFDN, APOA5, MRPL42, PIBF1, SYNPO2L, PSME3IP1, TUBA1B, KMT2D, SSUH2, METTL6, ADI1, MR1, TLR5, SERPINB6, KCNH7, CCDC43, COL9A2, CBL, EML6, CD69,
FNDC8, COX18, TRAPPC5, PLPP5, SMPD3, LSS, HES2, CCAR1, CRABP2, ZNF587B, APRT, KDM4D, SMG7, AMN1, PLSCR2, MLPH, SLC25A5, KREMEN1, ALG8, JHY, ABITRAM, TBL1X, ZNF124, IMMP1L, TMCO1,
SLC25A23, ACADVL, H3-3A, SPG21, ANGEL2, THOC6, NLGN1, FBXO36, RNF128, RNF183, VPS11, RAX, JAGN1, GALNT8, ZDHHC20, MARCHF5, MANSC1, FAM50B, CXorf65, CRHR1, CLMN, BEND3, DNASE2B, OR2M4, ACYP1,
SLC22A1, TMEM216, SLC36A1, FCHO2, LMO7, EXOC6B, NDUFA12, PLEKHH3, IL6ST, SOCS6, GALNT2, SYBU, NONO, TRIM38, CSNK1A1, RELB, BIK, RBMX2, UCP2, SLC41A3, TANGO2, VWA1, VKORC1L1, PAQR4, TMEM92,
KATNBL1, UBE2K, YWHAG, ZNF594, METRN, LRATD2, DNAH8, PDK4, LRRC4C, IDH3G, KCTD5, MBNL1, SYNCRIP, GNA12, IRX5, FBXO17, MSRA, DHRSX, ADGRG7, EIF2AK2, CNOT6L, SLC46A3, NTN3, DBT, RIPK4,
IQGAP2, C19orf48P, GADD45A, HS3ST3A1, DORIP1, SCN2B, SESTD1, TMEM170A, TMEM271, COQ10B, LCA5L, ALDH1L1, WRAP53, MAP2K2, TAF5L, DCST2, MAMSTR, LYL1, IARS2, TNKS, BLTP1, COMMD10, VASH1, ATXN3, PPP5C,
PAXIP1, TSPYL2, ZNF395, ZNF233, KRT39, NXN, ZFP1, MGAT2, MTX3, TRPA1, MSRB3, SZT2, ABHD14A-ACY1, NOP58, RAD51AP2, CUL1, KAT8, MDN1, BLVRA, NDUFB8, FAR1, MEIKIN, RIC8A, TPRN, RELT,
EMP3, HCFC2, HUWE1, JARID2, LETM2, TMEM123, PRC1, POC1B-GALNT4, BBIP1, PGP, JAKMIP1, DOCK8, ROR1, PRR15, CFAP96, STMN2, DCAF10, PRKCA, TNK2, CNOT7, ANKRD62, ATP8B1, CNIH3, FHOD1, ETF1,
EFCC1, ENO1, JMJD8, MED15, ZC3H7A, PELO, NIPSNAP3B, SNRPA, EEA1, SPOCD1, TUFM, CALR, SPRR4, PRPF8, DPF1, EP400P1, CDK6, MTPAP, CHD1, NIBAN3, LDHC, CAB39L, TTLL7, TGFBR1, RHCE,
SCGB2A1, MRPL3, PUM3, LSM8, TRUB1, CGAS, MARF1, LSM6, TCEANC, SCAF11, EPS8L2, DNAJC2, HMGXB4, DIPK1B, CELF3, JAM3, ZNF510, TRMT5, COL4A6, GOLGA2, RAB37, ATAD2, KAT5, CLCC1, CCRL2,
PIK3IP1, BUB1B, TIMM8B, NOSTRIN, C2CD4C, IBA57, PARP14, SELENOH, NEIL2, TGFB1I1, ARL4A, MPI, TMEM79, PCDHGA2, WSCD2, HTR3E, MEGF9, RAB18, CTSB, MAFK, PPP4C, RBM42, RNASE4, PFDN2, ATN1,
HIGD2A, PRSS27, UBE2Z, PDE1C, WBP2, LRP10, IDI1, UNC5CL, WWC2, ALKBH7, CENPU, UGP2, CPTP, PTPRS, BBS5, NRSN2, MTBP, IGHD, ADK, ANP32A, BDH2, RPAP2, COPA, NDUFA10, ZNF639,
GSK3A, INTS12, HIVEP3, MATN1, CNIH2, UBR7, NAA60, NAT10, KIF23, LRRC71, EIF4G2, PFKFB2, COIL, STRIP2, ZBP1, INTS13, SUCO, KCNAB2, TK2, CLN3, PIGB, SPTSSB, PCDHGB7, SLC30A9, GNAS,
SFTPA2, RBM15B, KCTD7, PLEKHA5, STAT2, EP300, SCAF4, UFL1, BIN1, ARFIP1, ZNF79, BCL9L, CHFR, CNP, FAM47E, SETD2, ITPRID1, IFI27L1, PTGDS, MYOF, HCCS, EIF2S3, ANKDD1A, DCAF5, GRID2IP,
NCAPG, IER5L, SLC43A2, ALG5, FGFR1, FPGS, PKP4, CKB, RNF214, CDH17, RANGAP1, MRPL47, TAF10, PPP5D1P, TM2D2, VTCN1, MAN2B1, IGFBP5, ZNF165, ZNF121, NMNAT2, MSI2, COPS8, NAA15, SNX18,
SLC35B4, ANKRD49, CLDN10, POGK, EID1, ARHGEF39, WT1, MAPK3, FBXO31, UTS2R, CLUL1, RUVBL2, CELF1, FLNC, NUDT3, FAM120AOS, RASSF4, TRIM37, ELAPOR2, CD1C, SMG6, DIABLO, ATP6V1A, TMEM223, TMEM201,
PMP2, HMG20B, KDM1B, PMM1, PPP1R3F, PPM1B, TPM3, RABGEF1, EXO5, CIP2A, DEAF1, CDC40, CDC42BPG, TAF8, ZNF695, PDE1B, PIGQ, IFT57, SMCO1, EPB41, NEK5, LRRC63, SLC33A1, ERGIC1, ZNF683,
P3H2, NIBAN2, HACL1, CLEC4M, DLL3, ISY1, RPS7, CHCHD10, HBEGF, PPP1R12B, C2CD4A, SNX31, CD24, RNF141, MVK, PARP3, SUPV3L1, TMEM33, SPACA5, DIXDC1, VWA8, MATN2, LILRA2, P2RX2, DDI2,
BTBD7, KDM3B, RPL27A, UIMC1, TAF7, PCSK9, SYNPO2, CYC1, FASTKD5, CNOT12, CCDC14, LSM11, KLK11, NADK, C19orf47, USP5, TCEAL8, LCORL, EFNA4, OPN5, MPZL3, CCT2, UBE2F-SCLY, MBD5, HMGN5,
MAP3K7, RGS9, CDCA7L, FANCA, BEND6, AACS, CCL28, ITGAE, FAM8A1, MTX1, CRYAB, TPGS1, CEPT1, DNAH10, RIMBP2, IFNGR2, PRSS22, TBC1D2, TNPO3, CCDC86, ATP5IF1, MRM2, SH2D1B, TBCCD1, ZEB2,
ABCA10, KLHDC4, CABP1, PIK3R3, STX3, SCGB1D2, ALKBH3, CTNND1, WASHC4, ZNF283, ZNF432, CYP24A1, FARP2, RFX5, TMEM91, APMAP, SMIM7, RBM6, TSPAN7, LSM14A, EPHX1, PDHX, RAD21, C18orf54, KLF11,
FNIP1, MBD4, IPO4, SPSB1, CCDC59, SULF2, DEGS2, FAHD2A, SLC12A2, PCDHGA5, GOT1, ADIRF, SEC16B, KLHL32, E4F1, ZNF211, CHD5, OR7G3, ABCA5, RASA2, LRP3, RFXANK, FGL1, MUC22, HMGB1,
RAB4B, PLCB4, FAAP24, BTBD19, HADH, CCKBR, NOM1, SMOX, DRAM2, SERINC4, HPS3, BCR, FAM182B, ZNF227, C8orf33, OR2M3, NOX5, MST1R, H2AC4, HRH1, TMED9, BCAN, TP53RK, TP53INP1, RBPJL,
ZSWIM7, ZNF106, HEG1, CLDN3, RAG1, LUC7L3, NUDC, WDR26, GABRQ, CXCL3, TAF1, ESRP1, TAF1A, PKN1, ZNF577, CASK, ADSS2, KLF15, RAB27A, ARHGAP4, TTLL1, SGCE, EBAG9, ZNF649, FCMR,
RIBC2, TEAD2, PLCB1, PNMA8A, CALCB, TRIM62, ART3, NPTX2, MAOA, G6PD, ABCB10, FAT2, MRPL50, TSPEAR, FBLIM1, GPLD1, SLC18B1, MYCBP2, MKRN2OS, SIGLEC15, PPP1R18, CEACAM21, FAM76A, LIMK2, THAP9,
GNG3, BCKDHA, SGTA, ZNF35, ARHGEF6, FBXL9P, NOL4L, MMP19, ADO, MAP3K21, SLC38A7, NKIRAS1, ARNT, JUND, LINC02914, PGD, APH1B, COPS6, SH3RF2, NEU1, DDX52, YPEL4, SHPRH, NAP1L2, SHLD1,
CRTC2, CIZ1, SGK1, FKBP5, STAG3, ZNF689, PHLDA2, MSN, TMEM132A, TSPO, MRPS18A, TOP3B, TNKS2, ACACA, EIF3I, MYL5, EXOC6, ITPRIP, RITA1, SUGP2, ADCY8, SLC35G2, GCN1, PAK1IP1, OCRL,
TEAD4, TP53AIP1, COMMD6, SLCO2B1, AK7, PDCD4, PRKAG1, SUCNR1, TMEM198, USP15, ACTR10, METTL21A, ABCF2, STAU1, PPIL3, PIMREG, HMGN1, CEP89, FASLG, RCOR1, MTG2, KCNMB3, SEC14L1, COL9A1, LRIG2,
PDIA5, TWF1, PIH1D2, TTC5, MTHFD2, AZIN1, NIF3L1, TTC28, MXD4, ALX3, EXTL3, VPS4A, VWA5A, NIPAL3, FOXL2, DPH3, CUL5, LYPLAL1, TSPAN3, ANKRD36, ZC3H6, SLF2, TMEM130, PTK6, GALR2,
SYAP1, HLA-DMA, NUP58, RNF41, SRSF2, SLC25A18, SPACDR, TTC13, SEPTIN4, PDZD9, KANSL2, SDHAF4, CPOX, MST1, AIP, ZNF264, FBXO46, SPMIP6, CCDC88B, TRIM29, LSM12, CSHL1, TBCK, CNOT6, ARHGAP42,
SERINC2, DAB1, AXIN1, HEY1, RAB21, SNX12, ARFRP1, SLITRK3, GUCY1A2, RFC4, PIK3R2, CALR3, CRKL, PLCB3, HINT2, MRRF, UCKL1, NTAQ1, HES1, NRGN, PSMB1, C9orf72, CHURC1-FNTB, POLD3, FAM111A,
KRTAP6-2, ANKRD1, RPL28, PCED1A, ANKRD50, GSTP1, CAAP1, HOOK1, HECW1, METTL8, CLHC1, ATP6V0D1, LY6H, RFX2, VMA21, REEP2, COPS4, SORD, NT5M, KCNT2, ERP44, CALCOCO2, GTPBP10, CENPF, HFM1,
PRPS1, HSPG2, NPY, PCMTD1, ASAP3, RUSC1, CREB1, NPTN, YTHDF2, SMIM5, NFAT5, PTPRH, LTN1, RNF19B, MRPS7, SCYL3, C1orf53, LLGL2, ARAP3, METTL22, ZEB1, GPRASP1, CBX5, MCFD2, GMDS,
SLC25A12, ABCC3, TRBV13, CABP5, KLHL21, TSSK3, MKNK2, MBD3, CCDC39, COL4A2, CAPN15, XKR9, POT1, ERLN, KIAA2013, ZNF117, DCP2, RBP5, SCN9A, CFAP298, ANAPC13, LRRC42, TRIM15, DGCR8, MYRF,
CEP120, TAMM41, WASF2, CALCOCO1, SLC26A8, KLHL4, MRPS28, DYNLT3, RAB4A, WDR36, VANGL1, NRBF2, FBLN2, FAM20C, ARHGAP28, ZCCHC2, SLC67A2, TSLIG2, COX14, ANKEF1, RBM17, SCHIP1, TMEM69, PRKAR2A, MTRF1L,
SNRPE, GJB3, TCF25, PATL2, ZKSCAN3, PHF10, COP1, HOXA6, INTS11, MISO1, PLA2G6, CISH, TTC1, ARPC1B, IPO7, GRIA2, ZNF418, CWF19L1, PKD1L1, TENT4B, POLR2I, DEFB135, USHBP1, SCGB2B2, MICALL1,
LONRF3, PSMC6, TOR4A, ITGB8, PHPT1, RBM5, FBXL2, SETDB2, OPRL1, COX8C, CXCL16, SMARCAD1, FAM107B, TDRD1, SPOUT1, TMEM131L, CMTR1, SPATA22, BDP1, PCDHA7, IMPDH2, ROM1, USP35, PLCH1, TNNI2,
RAB11FIP2, DLEC1, CAPN11, NAA40, JPT1, KLRG2, ZFP64, CERS5, BAIAP2L1, KBTBD12, TRIML2, KDM6A, FBXL19, ORC5, UQCRH, RANBP6, SNX2, ZNF850, BTF3L4, PSMG2, MED27, IGLV3-27, TNFRSF13C, FADS1, NUDT19,
CMBL, ZNF787, IGFL4, RNF5, TSSK6, ZBED5, ZFP69, SCYL2, SLC10A4, SPMIP10, OSGEP, JTB, DENND3, PYROXD2, EPB41L4A, BANF1, NEURL2, MCM4, HP1BP3, CD22, DHTKD1, CLOCK, SCD, NEIL1, IGHV1OR21-1,
KYAT3, AKAP3, MED26, SIN3B, GALNT10, HIF3A, MRPL43, STK17B, FMO4, NTM, ANXA13, HMX3, PRDX6, LAGE3, TUBB6, RANBP2, IRGQ, TRIM45, NDUFA6, GARS1, KCTD3, CD72, CMC1, ANKRD31, TMEM8B,
ZBTB32, CPNE1, PP2D1, TMEM183A, SLC16A3, NBL1, TNS4, TANC2, EMP1, NKAIN1, PIGO, NUDT5, MYO1B, ERC1, PDSS2, TESC, ZNF462, DDX56, KCNU1, SLC71A2, SLC2A1, DMXL2, ZFP82, KPNA2, PPY,
SAMD8, TUBB2A, LCE3D, IL27RA, VPS9D1, KLF3, TXNDC15, SHLD3, LIN7C, KRTAP2-3, PIH1D1, CLIC2, OOSP1, CEP43, ZNF83, SOX30, MACROD2, OTUD1, SC5D, MATR3, FZD1, KIF2C, TMEM258, NOC2L, EIF5,
NCSTN, GAS2L1, GTF3A, MORF4L2, PKM, GTF2A1L, SEC14L4, FGGY, TGIF2-RAB5IF, CCN3, HSPA6, PBK, RAB38, DUSP14, RIOK1, THUMPD1, LAPTM4B, SPAG8, STK16, GTSF1, ACTR3, EFHC2, EFHD1, FRYL, CDC25C,
ANKRD37, AP1S2, ZNF557, VSIG10, PPID, NPAT, PPIH, DGKE, PDLIM2, ITPKC, IGLV3-32, ZBTB5, HACD1, CCNF, MRPL58, BROX, MKS1, SYT3, STIM1, PKNOX1, ELF1, CAST, ZNF174, PRPF38B, CERT1,
CREBL2, SLC17A7, RPL3L, DDX20, C11orf98, ZNF410, C5orf34, ARF5, EMSY, TRIM56, NUB1, MOB3A, AKAP1, PIM1, AATF, H2BC13, AIDA, GTF2F1, DCTN5, CTR9, TBC1D8, CEP85L, ZFAND3, DNMT3B, CAPN10,
ZER1, RAPGEFL1, OR51D1, TTC23L, DYRK1A, WDR24, SLC30A1, SYNGR3, NALF2, B4GALT7, CNRIP1, RESF1, AGBL5, PPEF2, OSBPL1A, HEPACAM2, ZKSCAN1, DCAF16, ANKS6, FDXR, LMO4, MLEC, RHAG, RFX3, OR10S1,
CBLN3, POLD2, ZBTB17, SLAMF1, ANKRD18B, BAHD1, GPR85, PDCD2, IST1, SMIM1, HLA-G, TENT4A, GEN1, TTLL4, PSMG4, UBE2M, LASP1, TEX15, USP53, PIGN, SLC15A4, C2CD2L, GASK1B, SLC10A7, STXBP2,
LPIN3, SEC23A, PRMT2IP, ADHFE1, HS3ST2, SLC66A3, EDEM1, GTF3C2, ADGRV1, HSPB9, EIF2B5, CMIP, ZNF331, CCDC121, SPAST, DNAJC11, PIKFYVE, ALDH16A1, PRND, AIF1L, CYP2F1, TPST1, WIPF3, PIF1, RND3,
SNX14, F5, CFAP161, UQCRB, MASTL, KHDC4, TRAJ16, TMEM38A, RWDD2B, STKLD1, IL4I1, NIPAL1, OAS2, IRF4, ZNF662, FGF2, IL12B, SSX3, ERVMER34-1, STT3A, IGDCC4, FIBP, ATF1, E2F4, KRTAP19-6
